Transcription factor: BTG2 (BTG anti-proliferation factor 2)
Species: Homo sapiens
Database: TFLink, small-scale evidence

Targets (5):
- HRAS (HRas proto-oncogene, GTPase): inferred by curator [TRRUST]; PMID 29087512, 20197462
- CCND1 (cyclin D1): inferred by curator [TRRUST]; PMID 15870875, 29087512, 16849553
- KLKB1 (kallikrein B1): inferred by curator [TRRUST]; PMID 29087512, 21172304
- SPHK1 (sphingosine kinase 1): inferred by curator [TRRUST]; PMID 29087512, 16516161
- KLK3 (kallikrein related peptidase 3): inferred by curator [TRRUST]; PMID 29087512, 21172304
